Gene list: GOBP_RESPONSE_TO_ACID_CHEMICAL
Species: Mus musculus
Database: MSigDB 2026.2.Mm, GO biological process
Description: response to acid chemical
Exact source: GO:0001101

Members (259):
Glra1 Mir222 Mir539 Grin3b Prkn Gabrb3 Mir669c Mir145a Nsmf Tnf Mir99a Dmkn Mirlet7f-2 Mir708 Mir654 Mir154 Tmbim6 Mir382 Neurl1a Cpeb4 Cdo1 Alad Mir92-2 Mir872 Mir101b
Krt8 Ubr1 Jund Sesn2 Ipo5 Hnf1a Myd88 Gclm Mir29c Mir193a Lrp11 Mir669f Glra2 Ghsr Sh3bp4 Lamtor4 Slc7a5 Mmp3 Castor1 Mir30d Mir667 Mir214 Nfat5 Mir191 Hcn1
Mir1983 Rptor Mir221 Slc1a2 Mir192 Lamtor3 Mir466i Glra4 Lamtor2 Eif2s1 Mir199a-1 Amigo1 Mtor Tomm70a Mir676 Xbp1 Mir378a Mir15b Mir122 Slc38a9 Prmt1 Mir377 Mirlet7a-1 Mir1224 Rragc
Mir496a Mir23a Mir495 Vegfa Mir365-2 Col5a2 Igf1r Nprl2 Mir301 Creb1 Pdgfd Pik3ca Mir409 Slco1b2 Gdf10 Glra3 Zeb1 Mir674 Hsf1 Mir466g Col16a1 Six1 Rragd Mir200c Mir183
F7 Sesn1 Mir351 Pdgfra Mir425 Mmp2 Rraga Lamtor5 Pck1 Mir455 Mir666 Mir27a Sst Mir30e Mir92b Col4a1 Col1a1 Mir466f-1 Mir466h Hspa9 Mirlet7f-1 Atp6v0c Edn1 Mat2a Mir194-1
Mir101a Cyba Sipa1 Mir429 Dnmt3b Mir24-2 Nfe2l2 Mir3072 Dnmt1 Cebpb Stambpl1 Bcl2l1 Mir802 Spaar Grin1 Dnmt3a Mir376a Crls1 Mir137 Mir1894 Mir376c Klf2 Mir199a-2 Pcna Mir15a
Atp6v0d1 Sesn3 Mir365-1 Grin2d Mir466f-4 Cybb Mir155 Hmgcs2 Lcn2 Rragb Cul3 Col3a1 Aqp2 Hpca Mir103-1 Ufl1 Fyn Cfl1 Mirlet7i Mir217 Atp6ap1 Ccl2 Mir31 Mir224 Lrrc25
Grin2a Mir543 Atp6v1a Pkd2 Mir376b Mirlet7d Mir200b Mir130a Pdgfc Klhl22 Nqo1 Mthfr Mir34a Mir92-1 Mir466j Ntrk2 Gria2 Mir342 Pdx1 Kcnb1 Cpeb3 Col4a6 Mir487b Mir486 Pkd2l1
Mir203 Umod Cpeb1 Socs1 Gprc6a Mir379 Ep300 Rbx1 Castor2 Gmps Ass1 Atp7a Cdh1 Pik3c3 Mir421 Casp3 Tuba1a Samtor Ntrk1 Lars1 Col1a2 Lmnb1 Mir22 Mir1948 Meak7
Mir346 Mir216b Mir150 Mir107 Tomm20 Egfr Agap2 Mir194-2 Ppp1r9b Lamtor1 Atp6v1e1 Gstp1 Atp2b4 Col6a1 Cps1 Plec Slc1a3 Mir762 Mir451a Mirlet7a-2 Mir151 Mir466f-3 Mir134 Mir30a Mir369
Avpr1a Gclc Mir103-2 Capn2 Mir544 Ubr2 Atp6v1d Glud1 Mir466f-2
